Organism: Mus musculus
Source: miEAA, GO Annotations indirect mature

microRNAs (2):
- mmu-miR-741-3p
- mmu-miR-149-5p

microRNA set: hydrolase activity, acting on glycosyl bonds (GO:0016798)
